Set: adamts16
Organism: Homo sapiens
Source: Harmonizome dataset GeneRIF Biological Term Annotations
Set type: biological term
Association: gene-biological term associations from literature-supported statements describing functions of genes
Measurement: association by literature curation
ADAM metallopeptidase with thrombospondin type 1 motif, 16. This gene encodes a member of the ADAMTS (a disintegrin and metalloproteinase with thrombospondin motifs) protein family. ADAMTS family members share several distinct protein modules, including a propeptide region, a metalloproteinase domain, a disintegrin-like domain, and a thrombospondin type 1 (TS) motif. Individual members of this family differ in the number of C-terminal TS motifs, and some have unique C-terminal domains. The protein encoded by this gene has high sequence similarity to the protein encoded by ADAMTS18, another family member. [provided by RefSeq, Jul 2008] (NCBI Entrez Gene Database, 170690)

Genes (2):
ADAMTS16, ADAMTS18
